Gene list: PMC8656035-40001 2021 613 MOESM2 ESM.docx-59-ALPK1 ALPK1
Species: Homo sapiens
Database: Enrichr library Rummagene kinases
Study: PMC8656035
Set type: gene sets mined from supplementary tables of open-access papers
Resource: https://rummagene.com/

Genes (41):
- AADAT (aminoadipate aminotransferase)
- ADAMTS16 (ADAM metallopeptidase with thrombospondin type 1 motif 16)
- ANK2 (ankyrin 2)
- ANKRD50 (ankyrin repeat domain 50)
- ARHGAP10 (Rho GTPase activating protein 10)
- BBS7 (Bardet-Biedl syndrome 7)
- BLTP1 (bridge-like lipid transfer protein family member 1)
- BRD9 (bromodomain containing 9)
- CDKN2AIP (CDKN2A interacting protein)
- CPE (carboxypeptidase E)
- DCHS2 (dachsous cadherin-related 2)
- FAM149A (family with sequence similarity 149 member A)
- FAT1 (FAT atypical cadherin 1)
- FAT4 (FAT atypical cadherin 4)
- FGG (fibrinogen gamma chain)
- GALNT7 (polypeptide N-acetylgalactosaminyltransferase 7)
- GATB (glutamyl-tRNA amidotransferase subunit B)
- HSPA4L (heat shock protein family A (Hsp70) member 4 like)
- ICE1 (interactor of little elongation complex ELL subunit 1)
- KLHL2 (kelch like family member 2)
- KLKB1 (kallikrein B1)
- LPCAT1 (lysophosphatidylcholine acyltransferase 1)
- MAML3 (mastermind like transcriptional coactivator 3)
- METTL14 (methyltransferase 14, N6-adenosine-methyltransferase non-catalytic subunit)
- NAF1 (nuclear assembly factor 1 ribonucleoprotein)
- NDNF (neuron derived neurotrophic factor)
- PCDH10 (protocadherin 10)
- PCDH18 (protocadherin 18)
- PLK4 (polo like kinase 4)
- RAB33B (RAB33B, member RAS oncogene family)
- RXFP1 (relaxin family peptide receptor 1)
- SEC24D (SEC24 homolog D, COPII component)
- SH3RF1 (SH3 domain containing ring finger 1)
- SLC7A11 (solute carrier family 7 member 11)
- SNX25 (sorting nexin 25)
- SYNPO2 (synaptopodin 2)
- TIGD4 (tigger transposable element derived 4)
- TLL1 (tolloid like 1)
- TLR2 (toll like receptor 2)
- TLR3 (toll like receptor 3)
- ZNF827 (zinc finger protein 827)
